sodium-independent prostaglandin transport
Mus musculus, Gene Ontology annotations

The directed, sodium-independent, movement of prostaglandins into, out of or within a cell, or between cells, by means of some agent such as a transporter or pore.

Identifier: GO:0071720
Parent terms: is a prostaglandin transport; is a sodium-independent icosanoid transport
Aspect: biological process
Evidence codes: IDA direct assay

Genes annotated directly (1):
- Slc22a22 (solute carrier family 22 (organic cation transporter), member 22): acts upstream of or within, IDA (occurs in renal proximal tubule) PMID:20448048
